Gene list: macroautophagy (GO:0016236)
Species: Caenorhabditis elegans
Database: WormEnrichr library Coexpression Predicted GO Biological Process 2018
Set type: genes predicted for the term from their co-expression with genes already linked to it

Genes (200):
nhl-2, wrn-1, ttc-7, ect-2, sqv-6, clk-2, aka-1, cpg-1, mex-1, hcp-2, polq-1, lin-13, par-4, hxk-1, apc-17, such-1, wago-4, Y54E10BR.2, glp-1, zyg-9, R06F6.8, cept-2, cdk-2, rml-1, nos-1,
tat-3, ubq-1, pup-2, uba-2, T04A8.7, mrp-7, egl-45, ufd-2, zwl-1, C01F1.6, hpo-9, par-3, Y57A10A.31, puf-8, msh-6, hecd-1, skih-2, npp-14, npp-10, ssl-1, vacl-14, sdha-2, unc-40, ani-2, zif-1,
sec-31, dog-1, chin-1, ama-1, vps-35, hcp-1, ced-3, ntl-2.2, snrp-200, taf-6.2, wve-1, cpb-1, mrck-1, scc-2, mdt-17, K12D12.5, cgh-1, ubr-1, vha-7, gfat-1, cand-1, cye-1, orc-1, spr-5, algn-8,
cul-3, rrf-3, dhhc-8, rme-8, vps-11, mut-7, snf-6, sel-5, cogc-1, gld-4, lex-1, T12C9.7, dna-2, dab-1, puf-3, nish-1, rga-4, ima-2, gld-1, pifk-1A, rsa-2, rpn-2, lin-36, icp-1, rme-2,
pole-1, imb-3, cpb-3, dhhc-7, let-711, meg-2, uba-1, npp-6, lin-41, pygl-1, mel-28, pad-1, F26F2.7, nmy-2, ran-3, eel-1, F25G6.9, gex-3, psme-4, glh-2, mex-5, gon-14, xpc-1, cpg-2, rcor-1,
chc-1, ego-1, egg-4, rtel-1, scc-3, xpd-1, puf-5, oma-2, hira-1, trr-1, F44E7.4, cyld-1, cyp-31A3, pold-1, let-765, zyg-11, gap-3, hrde-1, rpn-1, gfat-2, F22G12.4, atl-1, nfx-1, zyg-8, lst-4,
vps-16, sep-1, natc-1, xpf-1, dagl-2, tbcd-1, sart-3, sqv-5, gla-3, hrpk-1, nprt-1, prg-1, depd-5, T05H10.1, clh-5, pms-2, smc-4, zipt-7.1, ints-2, vps-15, ptr-2, mrp-4, abi-1, unc-71, cyp-31A2,
klp-19, npp-21, tbc-9, elli-1, acly-2, npp-7, hpo-11, ZK973.1, ikke-1, cdc-48.1, cmtr-1, mre-11, npp-3, tftc-1, vps-54, nos-3, cep-1, ints-1, rod-1, catp-6, him-1, szy-4, srgp-1, wee-1.3, npp-9
